Organism: Danio rerio
Source: Alliance of Genome Resources disease annotations
Evidence codes: IEA electronic annotation

Associated genes (1):
- pik3ca (phosphatidylinositol-4,5-bisphosphate 3-kinase, catalytic subunit alpha): implicated via orthology, IEA based on PIK3CA (Hsa)

Disease: Cowden syndrome 5
A Cowden syndrome that has material basis in heterozygous mutation in the PIK3CA gene on chromosome 3q26.
Identifier: DOID:0081001
Synonyms: Cowden disease 5; CWS5; PIK3CA CONSTITUTIONAL SYNDROME
Parent terms: is a autosomal dominant disease; is a Cowden syndrome
